pontocerebellar hypoplasia type 1B
Saccharomyces cerevisiae S288C, Alliance of Genome Resources disease annotations

A severe pontocerebellar hypoplasia that is characterized by hypotonia, progressive microcephaly and developmental delay, has material basis in autosomal recessive inheritance of mutation in the EXOSC3 gene.

Identifier: DOID:0060266
Synonyms: EXOSC3-RELATED CONDITION; PCH1B
Parent terms: is a autosomal recessive disease; is a pontocerebellar hypoplasia type 1
Evidence codes: IEA electronic annotation; IMP mutant phenotype; ISS sequence or structural similarity

Associated genes (1):
- RRP40 (exosome non-catalytic core subunit RRP40): implicated via orthology, IEA based on EXOSC3 (Hsa), Rrp40 (Dme) | implicated, IMP PMID:28053271; ISS based on EXOSC3 (Hsa) PMID:27777260; ISS based on EXOSC3 (Hsa) PMID:28053271
